Organism: Sus scrofa
Source: Gene Ontology annotations
Aspect: biological process
Evidence codes: IEA electronic annotation

Genes annotated directly: involved in, IEA (4):
- CLPB (ClpB family mitochondrial disaggregase)
- CEBPE (CCAAT enhancer binding protein epsilon)
- CEBPA (CCAAT enhancer binding protein alpha)
- KDM1A (lysine demethylase 1A)

Further genes annotated to more specific terms (4):
- GATA1 (GATA binding protein 1)
- LEF1 (lymphoid enhancer binding factor 1)
- STAT5A (signal transducer and activator of transcription 5A)
- TAL1

GO term: granulocyte differentiation
The process in which a myeloid precursor cell acquires the specialized features of a granulocyte. Granulocytes are a class of leukocytes characterized by the presence of granules in their cytoplasm. These cells are active in allergic immune reactions such as arthritic inflammation and rashes. This class includes basophils, eosinophils and neutrophils.
Identifier: GO:0030851
Synonyms: granulocyte cell differentiation
Parent terms: is a myeloid leukocyte differentiation
Child terms with annotated genes: basophil differentiation (2); eosinophil differentiation (2); neutrophil differentiation (1)
